Organism: Caenorhabditis elegans
Source: Gene Ontology annotations
Aspect: molecular function
Evidence codes: IEA electronic annotation

Genes annotated directly: enables, IEA (4):
- F09E5.3 (Putative deoxyribose-phosphate aldolase)
- mocs-1 (Molybdenum cofactor sulfurase)
- R102.4
- fum-1 (putative fumarate hydratase, mitochondrial)

Further genes annotated to more specific terms (135):
aco-1, aco-2, acsd-1, acy-1, acy-2, acy-3, acy-4, adsl-1, aldo-1, aldo-2, bas-1, basl-1, bca-1, bca-2, bre-1, bus-5, C01G10.7, C32D5.12, C32E8.9, C44B7.7, cah-1, cah-2, cah-3, cah-4, cah-5,
cah-6, cbl-1, cbs-1, cbs-2, cchl-1, coq-4, cth-1, cth-2, cysl-2, daf-11, dhs-28, djr-1.1, djr-1.2, ech-1.1, ech-1.2, ech-2, ech-5, ech-6, ech-7, enol-1, exc-12, F22F7.7, F25B4.8, F31D4.2, F42A10.9,
F49H6.5, fasn-1, fecl-1, gcy-1, gcy-11, gcy-12, gcy-13, gcy-14, gcy-15, gcy-17, gcy-18, gcy-19, gcy-20, gcy-21, gcy-22, gcy-23, gcy-25, gcy-27, gcy-28, gcy-29, gcy-3, gcy-31, gcy-32, gcy-33, gcy-34,
gcy-35, gcy-36, gcy-37, gcy-4, gcy-5, gcy-6, gcy-7, gcy-8, gcy-9, gmd-2, hacl-1, haly-1, hdl-1, hdl-2, hpo-8, icl-1, maoc-1, mlcd-1, moc-5, nth-1, odc-1, odr-1, paic-1, pamn-1, pcbd-1,
pck-1, pck-2, pck-3, pgal-1, pgl-1, pgl-3, ppcd-1, psd-1, ptps-1, R107.2, R10E4.9, R12E2.11, rml-4, rml-5, rnst-2, scly-1, serr-1, smd-1, spl-1, spl-2, spl-3, sqv-1, srdh-1, T24C12.3, tdc-1,
tpi-1, tsen-2, tsen-34, umps-1, uroc-1, W02H5.8, Y48B6A.13, Y51H7C.9, Y71G12B.10, ZC373.5

GO term: lyase activity
Catalysis of the cleavage of C-C, C-O, C-N and other bonds by other means than by hydrolysis or oxidation, or conversely adding a group to a double bond. They differ from other enzymes in that two substrates are involved in one reaction direction, but only one in the other direction. When acting on the single substrate, a molecule is eliminated and this generates either a new double bond or a new ring.
Identifier: GO:0016829
Parent terms: is a catalytic activity
Child terms with annotated genes: protoporphyrin ferrochelatase activity (1); carbon-carbon lyase activity (35); carbon-oxygen lyase activity (41); carbon-nitrogen lyase activity (10); carbon-sulfur lyase activity (7); phosphorus-oxygen lyase activity (46)
